Organism: Mus musculus
Source: miEAA, GO Annotations indirect mature

microRNAs (1):
- mmu-miR-151-5p

microRNA set: interleukin-4 receptor activity (GO:0004913)
